# hereditary nonpolyposis colorectal cancer type 6

Organism: Danio rerio
Source: Alliance of Genome Resources disease annotations
Evidence codes: IEA electronic annotation

A Lynch syndrome that has material basis in heterozygous mutation in the TGFBR2 gene on chromosome 3p22.

Associated genes (2):
- tgfbr2b (transforming growth factor beta receptor 2b): implicated via orthology, IEA based on TGFBR2 (Hsa)
- tgfbr2a (transforming growth factor beta receptor 2a): implicated via orthology, IEA based on TGFBR2 (Hsa)

Identifier: DOID:0070273
Synonyms: hereditary nonpolyposis colon cancer type 6; HNPCC6
Parent terms: is a Lynch syndrome
